Organism: Mus musculus
Source: Enrichr library Mouse Gene Atlas
Set type: genes expressed above or below average in a tissue or tissue sample
Resource: http://biogps.org/downloads/

Genes (370):
2310061A09RIK, 2310067E19Rik, 2410018L13Rik, 2810403G07Rik, 3110005L21Rik, 3110080O07Rik, 4921511E18Rik, 4921527H02Rik, 4931409D07Rik, 4933411B09Rik, 4933431I19Rik, 5330425B07Rik, 5430434F05Rik, 5530400K19Rik, 5930430L01Rik, 6030400A10Rik, 6230414M07Rik, 6430537K16Rik, 6720422M22Rik, 6720427H10Rik, 9030613N10Rik, 9530002O20Rik, A430081F14RIK, A430105P17Rik, Aadacl2fm1,
Aadacl4fm5, Loricrin, Abca12, Abca5, Abcd3, Acad9, Acer1, Acer2, Ackr4, Acoxl, Adgra3, Adgrf4, AF366264, Afdn, Ahnak, AI225934, AIM1, Alox12e, Aloxe3, Ankrd35, Ano9, Anxa8, Anxa9, Apcdd1, Arhgef5,
Arrdc3, Asah2, Asprv1, Astx5, AU022882, Bbox1, BC023202, BC064078, Bicdl2, Bmal2, Bnipl, Bpifc, Btbd3, Btc, C030018P15Rik, C2cd2, C530014P21Rik, C77068, C78200, C87122, Calm4, Camsap3, Capns2, Casp14, Casz1,
Ccdc120, Ccdc3, Cd109, Cdc42bpg, Celsr1, Cers4, Ces4a, Cfap57, Chat, Chit1, Clca1, Clca2, Cldn1, Clic3, Clip4, Col17a1, Cpa4, Crct1, Csnk2a2, Cst6, Csta1, Cyp2b19, Cyp2w1, Cyp4f39, Cysrt1,
D11Ertd49e, D130009B15Rik, D17892, D2Ertd210e, D4Ertd571e, Daam1, Dapl1, Defb6, Defb8, Dhcr24, Dmkn, Dsc1, Dsc3, Dsg1a, Dsg1b, Dsp, Dspp, Dst, Duoxa1, Dusp22, Echdc1, Efna3, Efnb2, Efs, Ell,
Elovl1, Elovl4, Elovl6, Epha1, Ephb6, Ephx3, Eppk1, Eps8l1, Esrp1, Esyt3, Exph5, Fads2b, Fam25a, Far2, Fgf18, Fgf22, Fgfbp1, Flg, Flrt3, Fndc9, Foxn1, G730007D18Rik, Gan, Gata3, Gdpd2,
Gdpd3, Ggct, Ggt6, Gjb3, Gjb4, Gjb5, Gk5, Gm16499, Gm16525, Gm6225, Gm94, Golim4, Gpr87, Gprin2, Grhl1, Gsdma, Hal, Hephl1, Hoxc13, Hr, Hsd17b7, Ide, Iffo2, Igfbp3, Il1r2,
Il1rl2, Il20ra, Il20rb, Il31ra, Il36rn, Il6ra, Irf6, Itga6, Itgb4, Itpr3, Itprid2, Jag1, Jag2, Kank1, Kcnk7, Kctd15, Kif13a, Klc3, Klk11, Klk5, Klk7, Kplce, Kprp, Krt1, Krt10,
Krt14, Krt15, Krt17, Krt23, Krt24, Krt32, Krt5, Krt75, Krt77, Krt79, Krt80, Krtap3-2, Krtdap, Lamb3, Lce1a1, Lce1a2, Lce1b, Lce1c, Lce1d, Lce1f, Lce1i, Lce1l, Lce1m, Lgals7, Lgr6,
Lhx2, Lipm, Lmna, LOC100039111, LOC100040645, LOC100504395, LOC100504701, Lrig3, Lrp4, Ly6g6c, Ly6g6e, Lypd5, Maf, Mboat2, Mbtd1, Mcc, Micu1, Mir205, Mir99ahg, Moxd1, Mrgbp, Mt4, Myh1, Ndel1, Ndor1,
Neat1, Nectin4, Net1, Nfib, Nhsl1, Nipal4, Nlrp10, Nrtn, Ntmt1, Nudt17, Oas1f, Orly, Otud1, Panx3, Paqr7, Pdzd2, Pdzrn4, Perp, Pkn3, Pkp1, Pkp3, Pla2g2f, Pla2g4f, Plcxd1, Plek2,
Pnpla1, Pnpla5, Pof1b, Polb, Pou2f3, Ppl, Psapl1, Ptpn13, Ptpn14, Ptpn21, Rabgap1, Rapgefl1, Rarres1, Rb1cc1, Rdh1, Rgmb, Rlig1, Rnase2b, Rnf222, Rnf225, Rnf39, Rora, S100a14, S100a7l2,
Sack1g, Sbsn, Scd3, Scel, Sdc4, Sdr16c5, Sdr16c6, Sema3d, Serpina12, Serpina3i, Serpinb2, Serpinb5, Serpinb6c, Serpinb7, Serpinb8, Sfn, Sgpp1, Sh3rf2, Skint10, Slc22a4, Slc46a2, Slc71a2, Slc7a6, Slitrk6, Sostdc1,
Sox21, Sp6, Spag1, Spink5, Sprr5, Sptlc3, Srst, Sult5a1, Susd2, Tacstd2, Taf13, Tanc1, Tchh, Tfap2b, Tfap2e, Tgm5, Them5, Tlcd3a, Tma16, Tmem109, Tmem177, Tmem45a, Tmtc3, Tnfrsf19, Tnk1,
Tns4, Tprg1, Traf6, Trim29, Trp63, Trp73, Tuft1, Ubn2, Unc45a, Usp20, Uty, Vmn1r148, Vmn2r29, Vwa2, W91776, Wdr87, Wfdc5, Wnt3, Zfp160, Zfp266, Zfp750

Gene set: epidermis
